Organism: Homo sapiens
Source: Rat Genome Database disease ontology annotations
Evidence codes: ISO sequence orthology

Genes annotated directly (3):
- TLR9 (toll like receptor 9): ISO PMID:17785831
- APOE (apolipoprotein E): severity, ISO PMID:10998083
- IL6 (interleukin 6): treatment, ISO PMID:8432613

Further genes annotated to more specific terms (11):
- CXCL8 (C-X-C motif chemokine ligand 8)
- IRAK3 (interleukin 1 receptor associated kinase 3)
- IL23A (interleukin 23 subunit alpha)
- CHIT1 (chitinase 1)
- TREM1 (triggering receptor expressed on myeloid cells 1)
- IFNGR1 (interferon gamma receptor 1)
- HLA-DQA1 (major histocompatibility complex, class II, DQ alpha 1)
- HLA-DQB1 (major histocompatibility complex, class II, DQ beta 1)
- PLAC8 (placenta associated 8)
- IFNGR2 (interferon gamma receptor 2)
- LCN2 (lipocalin 2)

Disease: Klebsiella Infections
Infections with bacteria of the genus KLEBSIELLA.
Identifier: DOID:9003828
Synonyms: Klebsiella Infection
Parent terms: is a Enterobacteriaceae Infections
Child terms with annotated genes: rhinoscleroma (2); Klebsiella pneumonia (9)
